# miR-219-5p

Organism: Homo sapiens
Source: TargetScan Human 7.2
Method: predicted from conserved seed matches in 3' UTRs; 8mer sites are usually the strongest, then 7mer-m8 and 7mer-A1

Predicted targets whose best site is 7mer-a1 (127):
SETD7, CTDSPL2, RHOQ, FCHSD2, SPTBN1, DMXL1, SATB1, UBE2V1, FMC1-LUC7L2, RMND1, LCLAT1, CDK13, ARL4C, UBE2H, USP14, ANGEL2, AHSA2P, RAD23B, PPIL1, WWP2, ROBO1, DLG2, NPAS3, MTPN, NAV1,
ZDHHC3, CLASP1, FAM20B, SEPTIN7, ADAM10, SIPA1L1, UBP1, PHACTR4, SYNCRIP, LUZP6, SREK1, GLCE, MAPK1IP1L, NFIA, LMO3, SLAIN2, RASSF8, ANXA7, TNPO3, ENPP6, HMGA2, NUMB, LIN7C, ABI2, PHYHIPL,
ARID3A, ATP1A2, SMPD3, CENPP, NCOA2, HSPE1-MOB4, ORC4, BEND3, CORO1C, FBXW7, CCNA2, MITF, EYA3, EIF3J, SGMS2, PNRC1, TCF12, FTO, ACOX1, EFNA2, SALL4, C1orf21, RAB12, MOB4, RBM18,
PAX2, FGF7, NR5A2, VLDLR, RBMS1, OS9, ARK2C, SAMD4A, CADM2, PPP2CA, CPNE3, ZBTB44, SORCS1, FNBP4, PEDS1-UBE2V1, FHIP2A, CFL2, CECR2, ZBTB20, ARHGEF12, ATXN1, PEDS1, SCN1A, LUC7L2, HBP1,
PPP4R3A, CERT1, FLRT3, TOB2, HEPACAM, OTP, GREB1L, MBNL1, MINDY2, ATL2, TLK1, LAMTOR3, HOXA1, PPP2R2C, MTMR3, BTBD9, RYBP, NEUROD2, BMP2K, NFIB, CHMP7, PCMT1, WEE1, CPNE2, PGGT1B,
ZC3H4, FBXW2

Predicted targets whose best site is 7mer-m8 (148):
- ABHD8 (abhydrolase domain containing 8)
- ADD2 (adducin 2)
- ADGRA2 (adhesion G protein-coupled receptor A2)
- ADRA2C (adrenoceptor alpha 2C)
- AFAP1L2 (actin filament associated protein 1 like 2)
- AFF4 (ALF transcription elongation factor 4)
- AKAP10 (A-kinase anchoring protein 10)
- AKAP12 (A-kinase anchoring protein 12)
- ANKH (ANKH inorganic pyrophosphate transport regulator)
- ANKRD44 (ankyrin repeat domain 44)
- APPL2 (adaptor protein, phosphotyrosine interacting with PH domain and leucine zipper 2)
- ARHGAP26 (Rho GTPase activating protein 26)
- ARID3B (AT-rich interaction domain 3B)
- ARMC8 (armadillo repeat containing 8)
- ASAH2B (N-acylsphingosine amidohydrolase 2B)
- ATG14 (autophagy related 14)
- ATP6V1C1 (ATPase H+ transporting V1 subunit C1)
- ATP8A2 (ATPase phospholipid transporting 8A2)
- BCAS3 (BCAS3 microtubule associated cell migration factor)
- BCORL1 (BCL6 corepressor like 1)
- BICD1 (BICD cargo adaptor 1)
- CACNA1E (calcium voltage-gated channel subunit alpha1 E)
- CACUL1 (CDK2 associated cullin domain 1)
- CAMK2G (calcium/calmodulin dependent protein kinase II gamma)
- CAPS (calcyphosine)
- CBFA2T3 (CBFA2/RUNX1 partner transcriptional co-repressor 3)
- CBX2 (chromobox 2)
- CCSAP (centriole, cilia and spindle associated protein)
- CDH3 (cadherin 3)
- CDH6 (cadherin 6)
- CDYL2 (chromodomain Y like 2)
- CELF2 (CUGBP Elav-like family member 2)
- CEP85L (centrosomal protein 85L)
- CERK (ceramide kinase)
- CHD7 (chromodomain helicase DNA binding protein 7)
- CLIP2 (CAP-Gly domain containing linker protein 2)
- CLYBL (citramalyl-CoA lyase)
- CPEB2 (cytoplasmic polyadenylation element binding protein 2)
- CPEB3 (cytoplasmic polyadenylation element binding protein 3)
- CSRNP3 (cysteine and serine rich nuclear protein 3)
- DDAH1 (dimethylarginine dimethylaminohydrolase 1)
- EFNB2 (ephrin B2)
- EPHA4 (EPH receptor A4)
- ERG (ETS transcription factor ERG)
- ERGIC1 (endoplasmic reticulum-golgi intermediate compartment 1)
- ESR1 (estrogen receptor 1)
- ETV5 (ETS variant transcription factor 5)
- FADS2 (fatty acid desaturase 2)
- FAM91A1 (family with sequence similarity 91 member A1)
- FBXL17 (F-box and leucine rich repeat protein 17)
- FBXO3 (F-box protein 3)
- FGF9 (fibroblast growth factor 9)
- FIGN (fidgetin, microtubule severing factor)
- FLG2 (filaggrin 2)
- FMNL2 (formin like 2)
- FOXK2 (forkhead box K2)
- GPR26 (G protein-coupled receptor 26)
- GPR61 (G protein-coupled receptor 61)
- GSK3B (glycogen synthase kinase 3 beta)
- GTPBP1 (GTP binding protein 1)
- HOXD13 (homeobox D13)
- INSIG1 (insulin induced gene 1)
- KBTBD8 (kelch repeat and BTB domain containing 8)
- KCNJ2 (potassium inwardly rectifying channel subfamily J member 2)
- KCTD20 (potassium channel tetramerization domain containing 20)
- KDM2A (lysine demethylase 2A)
- KLF3 (KLF transcription factor 3)
- KLF7 (KLF transcription factor 7)
- KLHL11 (kelch like family member 11)
- KMT2D (lysine methyltransferase 2D)
- LAPTM4A (lysosomal protein transmembrane 4 alpha)
- LAPTM5 (lysosomal protein transmembrane 5)
- LARP4B (La ribonucleoprotein 4B)
- LCOR (ligand dependent nuclear receptor corepressor)
- LGALSL (galectin like)
- LSM10 (LSM10, U7 small nuclear RNA associated)
- MAPT (microtubule associated protein tau)
- MKNK2 (MAPK interacting serine/threonine kinase 2)
- MMS19 (MMS19 cytosolic iron-sulfur assembly component)
- NCAM2 (neural cell adhesion molecule 2)
- NCOA1 (nuclear receptor coactivator 1)
- NECAP1 (NECAP endocytosis associated 1)
- NEK6 (NIMA related kinase 6)
- NHLH1 (nescient helix-loop-helix 1)
- NIPAL2 (NIPA like domain containing 2)
- NOL4 (nucleolar protein 4)
- NOL4L (nucleolar protein 4 like)
- NTNG1 (netrin G1)
- OCRL (OCRL inositol polyphosphate-5-phosphatase)
- PALM2
- PARM1 (prostate androgen-regulated mucin-like protein 1)
- PCDH17 (protocadherin 17)
- PCDH7 (protocadherin 7)
- PIK3C2A (phosphatidylinositol-4-phosphate 3-kinase catalytic subunit type 2 alpha)
- PIP5K1C (phosphatidylinositol-4-phosphate 5-kinase type 1 gamma)
- PKDCC (protein kinase domain containing, cytoplasmic)
- PKNOX1 (PBX/knotted 1 homeobox 1)
- PLEKHA8 (pleckstrin homology domain containing A8)
- PLXDC2 (plexin domain containing 2)
- PODXL (podocalyxin like)
- POU2F1 (POU class 2 homeobox 1)
- POU6F2 (POU class 6 homeobox 2)
- PPARGC1A (PPARG coactivator 1 alpha)
- PPM1A (protein phosphatase, Mg2+/Mn2+ dependent 1A)
- PPP1R14B (protein phosphatase 1 regulatory inhibitor subunit 14B)
- PPP2R5C (protein phosphatase 2 regulatory subunit B'gamma)
- PTPRU (protein tyrosine phosphatase receptor type U)
- RAPGEF1 (Rap guanine nucleotide exchange factor 1)
- RNF6 (ring finger protein 6)
- RORA (RAR related orphan receptor A)
- RXRA (retinoid X receptor alpha)
- SAP30 (Sin3A associated protein 30)
- SCN5A (sodium voltage-gated channel alpha subunit 5)
- SHC1 (SHC adaptor protein 1)
- SIM1 (SIM bHLH transcription factor 1)
- SLC16A6 (solute carrier family 16 member 6)
- SLC30A4 (solute carrier family 30 member 4)
- SLC35F5 (solute carrier family 35 member F5)
- SLC39A10 (solute carrier family 39 member 10)
- SLC8A2 (solute carrier family 8 member A2)
- SMAD2 (SMAD family member 2)
- SNRK (SNF related kinase)
- SOBP (sine oculis binding protein homolog)
- SOX14 (SRY-box transcription factor 14)
- SPPL2A (signal peptide peptidase like 2A)
- SYNGAP1 (synaptic Ras GTPase activating protein 1)
- TANC2 (tetratricopeptide repeat, ankyrin repeat and coiled-coil containing 2)
- TET2 (tet methylcytosine dioxygenase 2)
- THSD7B (thrombospondin type 1 domain containing 7B)
- TMOD2 (tropomodulin 2)
- TMTC3 (transmembrane O-mannosyltransferase targeting cadherins 3)
- TNRC18 (trinucleotide repeat containing 18)
- TP53BP2 (tumor protein p53 binding protein 2)
- TTLL7 (tubulin tyrosine ligase like 7)
- UBE2N (ubiquitin conjugating enzyme E2 N)
- UBE2Z (ubiquitin conjugating enzyme E2 Z)
- UBE3A (ubiquitin protein ligase E3A)
- UPF2 (UPF2 regulator of nonsense mediated mRNA decay)
- UPF3B (UPF3B regulator of nonsense mediated mRNA decay)
- VPS13B (vacuolar protein sorting 13 homolog B)
- ZBTB7C (zinc finger and BTB domain containing 7C)
- ZCCHC24 (zinc finger CCHC-type containing 24)
- ZDHHC2 (zDHHC palmitoyltransferase 2)
- ZNF451 (zinc finger protein 451)
- ZNF697 (zinc finger protein 697)
- ZNF800 (zinc finger protein 800)
- ZNF827 (zinc finger protein 827)
- ZNRF2 (zinc and ring finger 2)

Predicted targets whose best site is 8mer (174):
ABCB10, ABHD13, ABHD2, ABL2, AC105935.1, ADCYAP1, ADGRL1, AGPAT3, AHR, AKAP13, AKAP6, ANKRD52, APC2, ARIH1, ASH1L, BICRAL, BTBD7, CACNB3, CAMK1D, CC2D1A, CCDC28A, CD164, CD226, CD2AP, CEP43,
CGNL1, CLOCK, COL9A1, CRLF3, CXXC4, CXXC5, CYP19A1, DAZAP1, DCAF10, DCBLD2, DCLRE1C, DCP2, DIAPH3, DNAJC6, DNAL1, DOK6, EGR3, ELMOD2, ELOVL6, ELOVL7, EYA1, EYA2, FADS6, FAM199X, FBXO30,
FBXO41, FBXO42, FOXJ3, FURIN, FZD4, FZD5, GABRB1, GATA2, GBA2, GBP5, GPAT2, GPR174, GPRC5B, GRAMD1B, GRIK3, GSE1, GXYLT1, HAS3, HES5, HMX3, HOXD3, HYCC2, ILDR2, INPP5J, ISL1,
ITGA2, KCNA4, KCNH8, KIAA1549, KLF16, LEF1, LHX4, LPGAT1, LPP, LSAMP, MAP7D3, MECOM, MEF2D, MEGF8, MFNG, MIER3, NDRG4, NFIC, NR2C2, ONECUT3, OTUD3, OTX2, PDE4D, PDGFRA, PGCKA1,
PHACTR2, PHF19, PI4KA, PIGG, PIGR, PITPNM2, PLXNC1, PPIG, PRDM16, PRKAA2, PRKCI, PTPRM, RAB35, RASSF3, RBM24, RBMS3, RBPMS, RECK, REPS2, REST, RIMS1, RNF152, ROR1, RORB, RPRD2,
RTL9, S100PBP, SCAI, SCARB2, SDK1, SEMA4G, SFMBT1, SIX3, SKIDA1, SLC16A7, SLC31A1, SLC41A1, SLK, SMAD4, SMC4, SNTB2, SOX5, SOX6, SP4, STRBP, SYT5, TACC1, TBC1D15, TBXT, TCAF1,
TENM2, TGFBR2, THRA, THRB, TMEM135, TMEM98, TMX4, TPCN1, TRHDE, TSC22D2, TSPAN2, TTBK1, UBASH3B, UBR1, XPR1, ZBTB17, ZBTB18, ZBTB37, ZC3H6, ZCCHC14, ZEB2, ZNF148, ZNF609, ZNF704
